GeneRIF Biological Term Annotations
Organism: Homo sapiens
Source: Harmonizome
Statements describing functions of genes distilled from biomedical publications

## xiapring
Genes: XAF1, XIAP

## ckap4p63
Genes: CKAP4, ZDHHC2

## irf2bp2
interferon regulatory factor 2 binding protein 2. This gene encodes an interferon regulatory factor-2 (IRF2) binding protein that interacts with the C-terminal transcriptional repression domain of IRF2. Alternative splicing results in multiple transcript variants encoding distinct isoforms. [provided by RefSeq, Jul 2008] (NCBI Entrez Gene Database, 359948)
Genes: IRF2BP2, NFATC2, VEGFA, VGLL4

## hn1
hematological and neurological expressed 1.  (NCBI Entrez Gene Database, 51155)
Genes: AR, JPT1

## grancalcin
Genes: GCA, IFIH1, KCNH7

## adenoids
Genes: BCL6, CD14, IL6, NOS2, SLC11A1, VEGFA

## capan2
Genes: ERBB2, MUC4, PTGS2

## xboxbinding
Genes: MIR346, TAP1, XBP1

## rps27l
ribosomal protein S27-like. This gene encodes a protein sharing 96% amino acid similarity with ribosomal protein S27, which suggests the encoded protein may be a component of the 40S ribosomal subunit. [provided by RefSeq, Jul 2008] (NCBI Entrez Gene Database, 51065)
Genes: MDM2, RPS27, RPS27L, TP53

## endoreduplication
Genes: BCL2, FBXW7, RB1, TGFB1, TP53

## golph3l
golgi phosphoprotein 3-like. The Golgi complex plays a key role in the sorting and modification of proteins exported from the endoplasmic reticulum. The protein encoded by this gene is localized at the Golgi stack and may have a regulatory role in Golgi trafficking. [provided by RefSeq, Jul 2008] (NCBI Entrez Gene Database, 55204)
Genes: GOLPH3, GOLPH3L, MYO18A

## nfkappabhif1alpha
Genes: HIF1A, IL17A, MMP2, MMP9

## cyp1a11
Genes: CYP17A1, CYP1A1, CYP1A2

## rab27aq78l
Genes: MLPH, RAB27A

## cyp1a21
Genes: CYP1A1, CYP1A2

## cbt
Genes: COMT, MAOA, SLC6A4, TPH2

## cannabinol
Genes: UGT1A9, UGT2B7

## sudhl4
cell line derived from haematopoietic_and_lymphoid_tissue (Cancer Cell Line Encyclopedia)
Genes: BRCA2, BRIP1, FANCD2, PALB2

## kidins220
kinase D-interacting substrate, 220kDa.  (NCBI Entrez Gene Database, 57498)
Genes: BRAF, KIDINS220, NTS

## ccdc106
coiled-coil domain containing 106.  (NCBI Entrez Gene Database, 29903)
Genes: CCDC106, TP53

## bdnftrkberk12
Genes: BDNF, NTRK2

## xiapdependent
Genes: CTSB, PLAUR, TP53, XIAP

## xreceptorfxr
Genes: ABCB11, NR1H4

## dagla
diacylglycerol lipase, alpha. This gene encodes a diacylglycerol lipase. The encoded enzyme is involved in the biosynthesis of the endocannabinoid 2-arachidonoyl-glycerol.[provided by RefSeq, Nov 2010] (NCBI Entrez Gene Database, 747)
Genes: DAGLA, FAAH, MGLL

## xrcc4xlf
Genes: NHEJ1, XRCC4

## dd3
Genes: FOLH1, HK2, KLK3, PCA3, PSCA, VWF

## usp34
ubiquitin specific peptidase 34.  (NCBI Entrez Gene Database, 9736)
Genes: AXIN1, AXIN2, USP34

## yeats
Genes: DOT1L, MLLT3

## npbwr1
neuropeptides B/W receptor 1.  (NCBI Entrez Gene Database, 2831)
Genes: ALX1, H4C6, HOXA9, NPBWR1, PCDHGB6

## pl1
Genes: ALPP, SELPLG

